Disease: dystonia 25
Species: Danio rerio
Database: Alliance of Genome Resources disease annotations
Description: A multifocal dystonia that is characterized by cervical, laryngeal and hand-forearm dystonia, and has material basis in autosomal dominant inheritance of heterozygous mutation in the GNAL gene on chromosome 18p11.
Identifier: DOID:0090055
Synonyms: DYT25
Parent terms: is a autosomal dominant disease; is a multifocal dystonia
Evidence codes: IEA electronic annotation

Associated genes (1):
- gnal (G protein subunit alpha L): implicated via orthology, IEA based on GNAL (Hsa)
